# arachidonate monooxygenase activity

Organism: Homo sapiens
Source: Harmonizome dataset GO Molecular Function Annotations 2025
Set type: molecular function
Association: gene-molecular function associations from curated gene annotations
Measurement: association by literature curation

Genes (15):
CYP1A1, CYP2A13, CYP2A6, CYP2A7, CYP2B6, CYP2C8, CYP2C9, CYP2E1, CYP2F1, CYP2J2, CYP2S1, CYP4A11, CYP4A22, CYP4F12, CYP4F2

Link: http://amigo.geneontology.org/amigo/term/GO:0008391
